Organism: Homo sapiens
Source: miEAA, miRTarBase mature

microRNAs (47):
hsa-miR-125a-5p, hsa-miR-125b-5p, hsa-miR-1288-5p, hsa-miR-181c-3p, hsa-miR-1972, hsa-miR-199a-5p, hsa-miR-199b-5p, hsa-miR-223-3p, hsa-miR-26a-5p, hsa-miR-26b-5p, hsa-miR-3156-3p, hsa-miR-3180-5p, hsa-miR-330-5p, hsa-miR-335-5p, hsa-miR-346, hsa-miR-3655, hsa-miR-3922-5p, hsa-miR-3928-3p, hsa-miR-4279, hsa-miR-4286, hsa-miR-4301, hsa-miR-432-5p, hsa-miR-4330, hsa-miR-4454, hsa-miR-4645-5p,
hsa-miR-4650-5p, hsa-miR-4673, hsa-miR-4708-3p, hsa-miR-4711-3p, hsa-miR-4757-5p, hsa-miR-4768-5p, hsa-miR-510-5p, hsa-miR-5100, hsa-miR-5193, hsa-miR-532-3p, hsa-miR-6081, hsa-miR-624-5p, hsa-miR-660-3p, hsa-miR-6733-3p, hsa-miR-6744-3p, hsa-miR-6749-3p, hsa-miR-6778-3p, hsa-miR-6833-3p, hsa-miR-6845-3p, hsa-miR-6873-3p, hsa-miR-766-5p, hsa-miR-890

microRNA set: LIF
